Organism: Homo sapiens
Source: miEAA, miRTarBase mature

microRNAs (23):
hsa-miR-3611 hsa-miR-578 hsa-miR-758-3p hsa-miR-200b-3p hsa-miR-8073 hsa-miR-4720-3p hsa-miR-548ao-5p hsa-miR-1257 hsa-miR-526b-5p hsa-miR-4686 hsa-miR-4534 hsa-miR-4284 hsa-miR-4635 hsa-miR-7158-5p hsa-miR-221-5p hsa-miR-149-5p hsa-miR-8082 hsa-miR-4804-3p hsa-miR-548ax hsa-miR-24-3p hsa-miR-203a-3p hsa-miR-429 hsa-miR-200c-3p

microRNA set: TMEM70
